Thioredoxin reductase (PRDX5)
Therapeutic Target Database, successful target

Gene: PRDX5
Synonyms: Thioredoxin peroxidase PMP20; TPx type VI; SBBI10; PrxV; Prx-V; Peroxisomal antioxidant enzyme; Peroxiredoxin5, mitochondrial; Peroxiredoxin-5, mitochondrial; Peroxiredoxin V; PLP; Liver tissue 2Dpage spot 71B; Liver tissue 2D-page spot 71B; Antioxidant enzyme B166; Alu corepressor 1; AOEB166; ACR1
Class: Peroxide acceptor oxidoreductase
EC number: EC 1.11.1.15
Function: Plays a role in cell protection against oxidative stress by detoxifying peroxides and as sensor of hydrogen peroxide-mediated signaling events. Thiol-specific peroxidase that catalyzes the reduction of hydrogen peroxide and organic hydroperoxides to water and alcohols, respectively.

Drugs by highest clinical status
Approved: Motexafin gadolinium (modulator)
Phase 1/2: Eptacog beta
Patented: Diterpene triepoxide derivative 1
